Organism: Mus musculus
Source: Enrichr library miRTarBase 2017
Set type: experimentally supported targets of a microRNA
Resource: http://mirtarbase.mbc.nctu.edu.tw/

Genes (9):
Aak1, Asxl2, Csnk1g1, Fbxo32, Gpr12, Lhfpl3, Nfia, Ppm1k, Tgm3

Gene set: mmu-miR-3098-5p
